Set: cellular iron ion homeostasis
Species: Homo sapiens
Database: Harmonizome dataset GO Biological Process Annotations 2015
Description: Any process involved in the maintenance of an internal steady state of iron ions at the level of a cell. (Gene Ontology, GO_0006879)
Link: http://amigo.geneontology.org/amigo/term/GO:0006879
Set type: biological process

Genes (66):
- ABCB6 (ATP binding cassette subfamily B member 6 (LAN blood group))
- ABCB7 (ATP binding cassette subfamily B member 7)
- ABCG2 (ATP binding cassette subfamily G member 2 (JR blood group))
- ACO1 (aconitase 1)
- ALAS2 (5'-aminolevulinate synthase 2)
- ATP6AP1 (ATPase H+ transporting accessory protein 1)
- ATP6V0A1 (ATPase H+ transporting V0 subunit a1)
- ATP6V0A2 (ATPase H+ transporting V0 subunit a2)
- ATP6V0A4 (ATPase H+ transporting V0 subunit a4)
- ATP6V0B (ATPase H+ transporting V0 subunit b)
- ATP6V0C (ATPase H+ transporting V0 subunit c)
- ATP6V0D1 (ATPase H+ transporting V0 subunit d1)
- ATP6V0D2 (ATPase H+ transporting V0 subunit d2)
- ATP6V0E1 (ATPase H+ transporting V0 subunit e1)
- ATP6V0E2 (ATPase H+ transporting V0 subunit e2)
- ATP6V1A (ATPase H+ transporting V1 subunit A)
- ATP6V1B1 (ATPase H+ transporting V1 subunit B1)
- ATP6V1B2 (ATPase H+ transporting V1 subunit B2)
- ATP6V1C1 (ATPase H+ transporting V1 subunit C1)
- ATP6V1C2 (ATPase H+ transporting V1 subunit C2)
- ATP6V1D (ATPase H+ transporting V1 subunit D)
- ATP6V1E1 (ATPase H+ transporting V1 subunit E1)
- ATP6V1E2 (ATPase H+ transporting V1 subunit E2)
- ATP6V1F (ATPase H+ transporting V1 subunit F)
- ATP6V1G1 (ATPase H+ transporting V1 subunit G1)
- ATP6V1G2 (ATPase H+ transporting V1 subunit G2)
- ATP6V1G3 (ATPase H+ transporting V1 subunit G3)
- ATP6V1H (ATPase H+ transporting V1 subunit H)
- BMP6 (bone morphogenetic protein 6)
- CP (ceruloplasmin)
- CYBRD1 (cytochrome b reductase 1)
- ERFE (erythroferrone)
- FLVCR1 (FLVCR choline and heme transporter 1)
- FTH1 (ferritin heavy chain 1)
- FTHL17 (ferritin heavy chain like 17)
- FTL (ferritin light chain)
- FTMT (ferritin mitochondrial)
- FXN (frataxin)
- GDF2 (growth differentiation factor 2)
- HAMP (hepcidin antimicrobial peptide)
- HEPH (hephaestin)
- HFE (homeostatic iron regulator)
- HIF1A (hypoxia inducible factor 1 subunit alpha)
- HMOX1 (heme oxygenase 1)
- HMOX2 (heme oxygenase 2)
- HPX (hemopexin)
- IREB2 (iron responsive element binding protein 2)
- LCN2 (lipocalin 2)
- LTF (lactotransferrin)
- MCOLN1 (mucolipin TRP cation channel 1)
- MELTF (melanotransferrin)
- MYC (MYC proto-oncogene, bHLH transcription factor)
- NDFIP1 (Nedd4 family interacting protein 1)
- NUBP1 (NUBP iron-sulfur cluster assembly factor 1, cytosolic)
- SCARA5 (scavenger receptor class A member 5)
- SLC11A1 (solute carrier family 11 member 1)
- SLC11A2 (solute carrier family 11 member 2)
- SLC22A17 (solute carrier family 22 member 17)
- SLC40A1 (solute carrier family 40 member 1)
- SLC46A1 (solute carrier family 46 member 1)
- SOD1 (superoxide dismutase 1)
- STEAP3 (STEAP3 metalloreductase)
- TCIRG1 (T cell immune regulator 1, ATPase H+ transporting V0 subunit a3)
- TF (transferrin)
- TFR2 (transferrin receptor 2)
- TFRC (transferrin receptor)
